# adenosine-tetraphosphatase activity

Organism: Sus scrofa
Source: Gene Ontology annotations
Aspect: molecular function
Evidence codes: IEA electronic annotation

Catalysis of the reaction: adenosine 5'-tetraphosphate + H2O = phosphate + ATP + H+.

Genes annotated directly (1):
- PRUNE1 (prune exopolyphosphatase 1): enables, IEA

Identifier: GO:0047624
Parent terms: is a pyrophosphatase activity
